Organism: Macaca mulatta
Source: Gene Ontology annotations
Aspect: biological process
Evidence codes: IEA electronic annotation

Genes annotated directly: involved in, IEA (8):
- DSG2 (desmoglein 2)
- EXTL3 (exostosin like glycosyltransferase 3)
- IL17A (interleukin 17A)
- IL33 (interleukin 33)
- LOC716890 (regenerating islet-derived protein 3-alpha)
- MDK (midkine)
- PTPN6 (protein tyrosine phosphatase non-receptor type 6)
- STAT3 (signal transducer and activator of transcription 3)

GO term: negative regulation of inflammatory response to wounding
Any process that stops, prevents, or reduces the frequency, rate or extent of the inflammatory response to wounding.
Identifier: GO:0106015
Parent terms: is a negative regulation of inflammatory response; is a regulation of inflammatory response to wounding; is a negative regulation of response to wounding
Regulates: negatively regulates inflammatory response to wounding
